Organism: Caenorhabditis elegans
Source: Gene Ontology annotations
Aspect: molecular function
Evidence codes: IBA biological aspect of ancestor; IDA direct assay

Genes annotated directly (2):
- mec-10 (Degenerin mec-10): enables, IDA PMID:18670436
- mec-4 (Degenerin mec-4): enables, IDA PMID:12478294; IDA PMID:18670436; IDA PMID:26941331

Genes annotated directly: contributes to, IBA (27):
acd-1, acd-2, acd-3, acd-4, acd-5, asic-1, asic-2, deg-1, degt-1, del-1, del-10, del-3, del-4, del-5, del-6, del-7, del-8, del-9, delm-1, delm-2, egas-1, egas-2, egas-3, egas-4, flr-1,
unc-105, unc-8

GO term: ligand-gated sodium channel activity
Enables the transmembrane transfer of a sodium ion by a channel that opens when a specific ligand has been bound by the channel complex or one of its constituent parts.
Identifier: GO:0015280
Parent terms: is a sodium channel activity; is a ligand-gated monoatomic cation channel activity
Child terms with annotated genes: pH-gated sodium channel activity (1)
